Venezuelan equine encephalitis virus (strain 3880): curated Gene Ontology annotations
Source: UniProt-GOA
Evidence codes: ISS sequence or structural similarity

host cell Golgi apparatus (cellular component, GO:0044177)
- P36329 (Structural polyprotein): located in, ISS

host cell cytoplasm (cellular component, GO:0030430)
- P36329: located in, ISS
- P36327 (Polyprotein P1234): located in, ISS

host cell cytoplasmic vesicle membrane (cellular component, GO:0044162)
- P36327: located in, ISS

host cell endoplasmic reticulum (cellular component, GO:0044165)
- P36329: located in, ISS

host cell nucleus (cellular component, GO:0042025)
- P36329: located in, ISS
- P36327: located in, ISS

host cell plasma membrane (cellular component, GO:0020002)
- P36329: located in, ISS
- P36327: located in, ISS

virion membrane (cellular component, GO:0055036)
- P36329: located in, ISS

ATP hydrolysis activity (molecular function, GO:0016887)
- P36327: enables, ISS

mRNA 5'-triphosphate monophosphatase activity (molecular function, GO:0140818)
- P36327: enables, ISS

poly(A) RNA polymerase activity (molecular function, GO:1990817)
- P36327: enables, ISS

ribonucleoside triphosphate phosphatase activity (molecular function, GO:0017111)
- P36327: enables, ISS

symbiont-mediated suppression of host toll-like receptor signaling pathway (biological process, GO:0039722)
- P36329: involved in, ISS
